microRNA set: negative regulation of mitochondrial membrane permeability involved in apoptotic process (GO:1902109)
Species: Homo sapiens
Database: miEAA, GO Annotations mature

microRNAs (1):
- hsa-miR-17-5p
